Organism: Caenorhabditis elegans
Source: Alliance of Genome Resources disease annotations
Evidence codes: IEA electronic annotation

Associated genes (1):
- nhr-25 (Nuclear hormone receptor family member nhr-25): implicated via orthology, IEA based on NR5A1 (Hsa)

Disease: primary ovarian insufficiency 7
A primary ovarian insufficiency that has material basis in heterozygous mutation in the NR5A1 gene on chromosome 9q33.
Identifier: DOID:0080864
Synonyms: POF7; premature ovarian failure 7
Parent terms: is a autosomal dominant disease; is a primary ovarian insufficiency
